# hsa-miR-557

Organism: Homo sapiens
Source: Harmonizome dataset TargetScan Predicted Nonconserved microRNA Targets
Set type: microRNA
Association: target gene-microRNA associations predicted using nonconserved miRNA seed sequences
Measurement: association by computational motif search

microRNA 557. microRNAs (miRNAs) are short (20-24 nt) non-coding RNAs that are involved in post-transcriptional regulation of gene expression in multicellular organisms by affecting both the stability and translation of mRNAs. miRNAs are transcribed by RNA polymerase II as part of capped and polyadenylated primary transcripts (pri-miRNAs) that can be either protein-coding or non-coding. The primary transcript is cleaved by the Drosha ribonuclease III enzyme to produce an approximately 70-nt stem-loop precursor miRNA (pre-miRNA), which is further cleaved by the cytoplasmic Dicer ribonuclease to generate the mature miRNA and antisense miRNA star (miRNA*) products. The mature miRNA is incorporated into a RNA-induced silencing complex (RISC), which recognizes target mRNAs through imperfect base pairing with the miRNA and most commonly results in translational inhibition or destabilization of the target mRNA. The RefSeq represents the predicted microRNA stem-loop. [provided by RefSeq, Sep 2009] (NCBI Entrez Gene Database, 693142)

Genes (479):
LCLAT1, EMP1, POLR1D, PHKA1, FGF7, DPH3, AADAT, FST, CHRNA3, GTF2H1, FPGT, LCN10, GMFB, HERC4, LMBRD1, ZER1, CAMK4, SYNM, HACL1, UQCR10, DNAJC13, VOPP1, TMEM67, ISX, PPP1R3D,
ADAM17, ITGAE, FGFBP2, NUP43, LACTB, IL22RA2, SPEF2, C11orf97, LAMP2, AMN1, IFNB1, NEFL, GRIP1, DORIP1, P2RY14, BTF3L4, PARD6G, MTREX, DMRTC1, MAP4, DMRTC1B, NECAB1, AMPH, ZNF776, TVP23B,
CNOT7, PTPRM, TVP23C, LCMT2, EVI2A, MRPS33, NDUFV3, CXCR6, PLCE1, SUCNR1, AGAP7P, AKIRIN1, KLHL34, DHRS12, CDK7, IFT70B, NUS1, VIPR2, CDIN1, MTARC1, RNF170, FOXD4L1, JADE1, CRTAM, MPZL2,
HNRNPD, MSL1, NCEH1, GJB7, FOXD4, SOSTDC1, P2RY2, NID2, FOXA1, KIAA0232, CUL1, CUL4A, PSMD12, AGAP4, AGAP9, AGAP5, AGAP6, ZNF283, MYO1D, TKT, OLFM3, NCAPD3, FLJ45513, HOXB5, DCAF4L2,
LOX, TNFSF11, ZMYM6, ERLEC1, CPLX3, SNAI2, DUS1L, FGFBP3, NAPG, STK32B, IDH3A, LUM, KIAA0586, STAG2, SLFN5, ALG10B, ALG10, TRIP13, OLIG3, NUDT16, HHLA1, KCNN3, DMRT2, SMU1, MAP7,
PRKCE, FUCA2, RAB3GAP1, RNASEH1, MCIDAS, DFFB, FAM167B, ZNF572, EOGT, FOXD4L3, MYRIP, TLR10, FOXD4L6, IL21R, ZNF540, PCLO, KHDRBS3, IDO2, LRCH1, GATM, CTDSPL, OSM, BCCIP, RWDD2A, MOG,
SCARF1, DCTN4, PCDH9, MATN2, C3orf80, GPR61, PALM2AKAP2, NCOA2, OAF, SPTLC3, MSRB3, LRRC8C, AGBL2, NSG1, FAM43B, APBB3, DNAJC15, SDS, RABGEF1, HABP4, WHR1, SLC6A4, ZNF835, TUSC3, VSX1,
RBM24, LGALS8, SEPTIN8, BKGD, IFNA8, BCAR3, RBM18, NTRK2, KMT5B, ABI1, CASQ2, DLX4, SLC4A8, RFTN2, RFX6, ERI1, PIK3CG, THAP6, NMUR1, ZDHHC17, SLC6A20, STEAP3, HERC6, RAB9B, PPIE,
TXNDC5, TNFRSF9, LAMTOR3, PTTG1IP, SULT1C2, PDE5A, NSUN4, AASDHPPT, CCL20, GTF2E2, DUS4L, ATG3, GLCE, EEF2KMT, RAB22A, TTYH2, SLC35F5, KIF1B, ZNF317, CNGA1, RFPL4B, CEP44, TMEM196, IL17A, SIM1,
PRC1, FAM86C1P, RSBN1L, STRC, COQ8A, PDK4, NPTX2, XKR9, ZNF451, PTPN22, RNF6, MARCHF5, PPIP5K1, ZNF85, ARID1B, CYP2C9, ZNF136, RAD18, SELENOP, FBXO22, POMT1, CCK, B4GALT6, SCYL2, CRYZL1,
VCAM1, POTEF, SOX2, CNTLN, RBM41, PDCD6, C5orf15, XG, GLT8D2, BRWD3, EXPH5, SENP7, PRR9, DLG3, PTPRO, ADGRG6, IFIT2, FMN2, OXTR, PTP4A2, PTPRD, NKX2-2, SP140L, PRMT3, PRSS45P,
CDKN2A, PRR18, MTF2, IQCK, CCL7, NAV1, CNP, HACD1, FCRL2, SNX13, PREPL, VWA8, DHX30, SLC34A3, CLCN4, SLC35B4, HNRNPK, GTF2E1, PIWIL4, AGAP1, KPNA3, KPNA1, ZFP3, HAL, DERL1,
CBR4, DISC1, PCF11, PGGT1B, DOCK11, TXK, CIAO3, ADAM22, DHRS4, AHNAK, PFKFB2, NHLRC1, SREK1, HNMT, F11, TRMT6, RAVER2, ZDHHC7, MIA2, UVSSA, DUSP10, ERGIC2, LRP2, RB1, SPIRE1,
ARSI, DHRS4L1, DHRS4L2, EPC2, SWAP70, ERMN, AP1G1, MBTPS2, SELL, ERC2, ANKEF1, AMMECR1L, PTPN2, ZNF765, GAREM1, IFNK, GZF1, CLDN12, LYPD1, RFLNA, SP140, PEX3, TOGARAM1, SYNE1, ZNF674,
RIMS1, TMPRSS11D, NCAM2, BCL7A, MS4A2, IGFL4, ZNF440, CAB39L, CABP4, ZNF664-RFLNA, CANX, NFATC1, NOD2, HGF, NDFIP2, ZMYM4, PUM1, COG3, CWC15, GCM2, MRPS10, SYTL5, DMXL2, OTOR, ZNF229,
KIAA0319L, DBX2, SLC24A4, ARPC5, BCL6, ARRB1, KCNQ5, HSPA9, EIF3J, WWP1, LRRK1, LOC100132146, SOX13, NALF1, PRAMEF2, MAB21L1, VTI1A, ELF4, ZNF761, SIGLEC10, ANKRD46, CYB5R1, FBN2, NWD2, TIMM29,
RIPOR2, MOB1B, COPZ1, CAT, PTPRK, KNOP1, ARRDC2, B3GALT2, TIMM8B, MAPK9, GLRA3, RAB31, ALG6, HYCC2, RPS10-NUDT3, LOC400736, THSD7B, NUDT3, OSBPL3, TIGIT, CXADR, ATXN1, HACE1, SCN3A, GRHL3,
CXCL14, DZIP3, DGKH, RUNDC1, SYNJ1, SRSF3, RIMS2, IFT22, SERPINB9, PRAMEF14, RHOBTB1, LIN9, KCNJ9, ALS2, MATN3, IL20RA, RAB28, GOLM2, YIPF5, NEDD1, ACTC1, SUSD2, ARRDC4, POGLUT3, VSTM4,
AKAP19, FANCI, PER2, ZNF483, AFF2, JMY, IFT80, GJA3, KNDC1, PLXNA4, AP2B1, HRH2, EPHB1, SACK1A, ENDOD1, IGF1R, MCTP1, RPF1, XKR5, ST8SIA1, TUFM, CCND2, AMOT, DGKI, CMTM6,
GRIN2A, TMEM245, UBE2E2, ARHGEF6

Link: http://www.targetscan.org/cgi-bin/targetscan/vert_70/targetscan.cgi?mirg=hsa-miR-557
